# normal protein localization to vacuole during nitrogen starvation

Organism: Schizosaccharomyces pombe
Source: PomBase single-locus phenotype annotations

A cell phenotype in which the localization of a protein to the vacuole is normal (i.e. indistinguishable from wild type) when the cell is subject to nitrogen starvation.

Genes whose perturbation gives this phenotype (2):
- pqr1 (ubiquitin-protein ligase E3): pqr1delta (deletion, microscopy) PMID:34147496
- cnx1 (calnexin Cnx1): cnx1-mini (partial_amino_acid_deletion, Not assayed or wild type, microscopy) PMID:25803873

Identifier: FYPO:0006380
Synonyms: normal protein localisation to vacuole during nitrogen starvation; normal protein localization to vacuole during nitrogen depletion; normal protein localization to vacuole during nitrogen deprivation
Parent terms: is a normal protein localization
